Compound: Phentolamine mesylate
Species: Homo sapiens
Database: DSigDB
Evidence: approved drug, PubChem bioassay activity

Targets (13):
- GFER (growth factor, augmenter of liver regeneration)
- ADRA1D (adrenoceptor alpha 1D)
- ADRA1A (adrenoceptor alpha 1A)
- ADRA2C (adrenoceptor alpha 2C)
- MAP3K3 (mitogen-activated protein kinase kinase kinase 3)
- HTR1E (5-hydroxytryptamine receptor 1E)
- NFE2L2 (NFE2 like bZIP transcription factor 2): Potency 7.3078 uM; Potency 10.3225 uM
- ADRA1B (adrenoceptor alpha 1B)
- ADRA2B (adrenoceptor alpha 2B)
- DRD3 (dopamine receptor D3)
- KCNH2 (potassium voltage-gated channel subfamily H member 2): Potency 0.2818 uM
- ADRA2A (adrenoceptor alpha 2A)
- CYP2D6 (cytochrome P450 family 2 subfamily D member 6 (gene/pseudogene)): Potency 3.1623 uM
